translucent skin
Mus musculus, Mouse Genome Informatics, Mammalian Phenotype annotations of single-gene genotypes

skin that is more transparent to light than normal

Identifier: MP:0001201
Parent terms: is a abnormal skin appearance

Genes whose perturbation gives this phenotype (15):
- Abca12 (ATP-binding cassette, sub-family A member 12): Abca12<smsk>/Abca12<smsk> PMID:27551807
- Angpt2 (angiopoietin 2): Angpt2<tm1Gdy>/Angpt2<tm1Gdy> PMID:12361603
- Chuk (conserved helix-loop-helix ubiquitous kinase): Chuk<tm1Ver>/Chuk<tm1Ver> PMID:10346820
- Fgf10 (fibroblast growth factor 10): Fgf10<tm1Ska>/Fgf10<tm1Ska> PMID:11062007
- Fgfr2 (fibroblast growth factor receptor 2): Fgfr2<tm1.1Dsn>/Fgfr2<tm1.1Dsn> PMID:10631169
- Hr (Hr, lysine demethylase and nuclear receptor corepressor): Hr<ba>/Hr<ba>
- Igf1r (insulin-like growth factor I receptor): Igf1r<tm1Arge>/Igf1r<tm1Arge> PMID:8402901
- Krt10 (keratin 10): Krt10<tm1Tmm>/Krt10<tm1Tmm> PMID:8603923
- Loricrin (loricrin cornified envelope precursor protein): Loricrin<tm1Der>/Loricrin<tm1Der> PMID:11038185
- Rapgef2 (Rap guanine nucleotide exchange factor (GEF) 2): Rapgef2<tm1.2Hous>/Rapgef2<tm1.2Hous> PMID:20595512
- Rxra (retinoid X receptor alpha): Rxra<tm1Rev>/Rxra<tm1Rev> PMID:7926783
- Ryr1 (ryanodine receptor 1, skeletal muscle): Ryr1<tm1.1Dhm>/Ryr1<tm1.1Dhm> PMID:18003898
- Spen (spen family transcription repressor): Spen<tm1Hon>/Spen<tm1Hon> PMID:12594956
- Traf6 (TNF receptor-associated factor 6): Traf6<tm1Jino>/Traf6<tm1Jino> PMID:12060722
- Trp63 (transformation related protein 63): Trp63<tm2Brd>/Trp63<tm2Brd> PMID:10227293; Trp63<tm1Brd>/Trp63<tm1Brd> PMID:10227293
